increased meiotic double crossover formation
Schizosaccharomyces pombe, PomBase single-locus phenotype annotations

A cellular process phenotype in which the occurrence of two crossovers within a given interval during meiosis I is higher than normal.

Identifier: FYPO:0007238
Synonyms: decreased crossover interference
Parent terms: is a abnormal meiotic recombination

Genes whose perturbation gives this phenotype (1):
- tel1 (ATM checkpoint kinase): tel1delta (deletion, reporter gene assay) PMID:30217891
